Organism: Drosophila melanogaster
Source: FlyEnrichr library GO Biological Process 2018
Set type: genes annotated to a Gene Ontology biological process

Genes (9):
CG32819 CG15208 CG14995 Dnaaf5 Tektin-A CG3085 Tektin-C tilB Rsph9

Set: cilium movement involved in cell motility (GO:0060294)
